regulation of ubiquinone biosynthetic process
Homo sapiens, Gene Ontology annotations

Any process that modulates the frequency, rate or extent of ubiquinone biosynthesis. Ubiquinone biosynthesis consists of the chemical reactions and pathways resulting in the formation of ubiquinone, a lipid-soluble electron-transporting coenzyme.

Identifier: GO:0010795
Parent terms: is a regulation of ketone biosynthetic process
Regulates: regulates ubiquinone biosynthetic process
Child terms with annotated genes: positive regulation of ubiquinone biosynthetic process (1)
Aspect: biological process
Evidence codes: IBA biological aspect of ancestor; IDA direct assay

Genes annotated directly (2):
- ADCK2 (aarF domain containing kinase 2): involved in, IDA (occurs in skeletal musculature) PMID:31480808
- PPTC7 (protein phosphatase targeting COQ7): involved in, IBA
